# cellular response to cadmium ion

Organism: Candidozyma auris
Source: Gene Ontology annotations
Aspect: biological process
Evidence codes: IEA electronic annotation

Any process that results in a change in state or activity of a cell (in terms of movement, secretion, enzyme production, gene expression, etc.) as a result of a cadmium (Cd) ion stimulus.

Genes annotated directly (2):
- B9J08_004225: acts upstream of or within, IEA
- B9J08_004998: acts upstream of or within, IEA

Further genes annotated to more specific terms (2):
- B9J08_001183
- B9J08_002146

Identifier: GO:0071276
Synonyms: cellular response to cadmium
Parent terms: is a response to cadmium ion; is a cellular response to metal ion
Child terms with annotated genes: cellular detoxification of cadmium ion (3)
